Organism: Homo sapiens
Source: DGIdb

Targets (11):
- AR (androgen receptor): DTC
- BTF3P11 (basic transcription factor 3 pseudogene 11): NCI
- CYP24A1 (cytochrome P450 family 24 subfamily A member 1): DTC
- GDF15 (growth differentiation factor 15): NCI
- GMNN (geminin DNA replication inhibitor): DTC
- IL2 (interleukin 2): NCI
- MYC (MYC proto-oncogene, bHLH transcription factor): NCI
- PHEX (phosphate regulating endopeptidase X-linked): NCI
- PLAU (plasminogen activator, urokinase): NCI
- TG (thyroglobulin): NCI
- VDR (vitamin D receptor): agonist; ChEMBL, DTC, GuideToPharmacology, NCI, PharmGKB, TEND, TTD, TdgClinicalTrial

Compound: CALCITRIOL
